Organism: Homo sapiens
Source: Harmonizome dataset HPO Gene-Disease Associations
Set type: phenotype
Association: gene-phenotype associations by mapping disease genes to disease phenotypes
Measurement: association by data aggregation

Genes (18):
CNGB3 ADAMTSL4 ADAMTS10 ELOVL4 SLITRK6 IRX5 COL9A1 FBN1 ZNF644 TBC1D24 RAB28 COL18A1 P3H2 SMS ERBB3 NYX LRP2 COL9A2

Set: severe myopia
A severe form of myopia with greater than -6.00 diopters. (Human Phenotype Ontology, HP_0011003)
Link: http://compbio.charite.de/hpoweb/showterm?id=HP:0011003
